Nr4a1 (nuclear receptor subfamily 4, group A, member 1) (part 1 of 4)
Mus musculus, TFLink, small- and large-scale evidence

Targets (14213):
Pttg1, Bicd1, Usp22, Nlrp10, Dpp10, Col16a1, Pagr1a, Myadm, Syk, Slc8b1, Oas1g, Rrbp1, Pan2, Las1l, Calhm2, Cul9, Chrna10, Fam180a, Elf3, Tmem135, Thy1, Slc33a1, Mdp1, Idh1, Ache,
Slc6a6, Bsdc1, Kif6, Anln, Hif3a, Gm10300, Fem1a, Kctd10, Fam167a, Limk2, BC029722, Wdr18, Syf2, Pias3, Tmem215, Ola1, Ckap2, Fastkd1, Cited4, Tob1, Ftsj3, Jph4, Nup214, Dnajb2, Ntn5,
Sema5b, Rc3h2, Chchd5, Emc1, Recql4, Ssmem1, Ccn4, Mtm1, Kpna7, Cacna1b, Stxbp4, Ctsl, Slc35e3, Ptprk, Pbp2, Ccdc136, Ins1, Luc7l3, Art3, Ybx2, F2rl1, Phb1, Mtarc2, Hdac1, Rhod,
Dmac1, Fmnl3, Slc22a5, Eif4a2, Zc3h18, Pgp, Ano5, Clstn2, Rnd3, Mgat4e, Cs, Itpa, Padi1, Bag4, Vwc2, Wbp2, Ttn, Lgals3bp, Rsl24d1, Mkx, Zfp804a, Bhlhe41, Mpdu1, Aarsd1, Mylpf,
Foxs1, 9230112D13Rik, Cebpzos, Lbh, Rinl, Gm17720, Pkd2, Zfp385c, Abraxas2, Il6ra, Derl3, Ptgfr, Armc7, Ccdc174, Lcor, Klk11, Rad17, Wdsub1, Wrap73, C87499, Cox11, Unc5cl, Mrs2, Rfx5, Xylb,
Krtap9-5, Met, Ly6g6d, Osbpl9, Vac14, Slc25a45, Mrps2, Nrn1, Ep300, Aldoart1, Or52n4, Kcnk12, Exog, Fsd1l, Myo9a, Ap4m1, Sf3b3, Abtb2, Triqk, Ddx59, Nrl, Gid4, Ahctf1, 4930523C07Rik, Siglec15,
Nek1, Zfp871, Osgep, Fkbp11, Cyp2d40, Epha7, Prepl, Lypd9, Snapc2, Txn1, Mprip, Peg3, Taz, Chek1, Dnajc13, Psma5, Vwa8, Wdr37, Cd200r4, Naa20, Herc1, Gpr83, Ccl17, Sap25, Fntb,
Ctdnep1, Mcm4, Fermt2, Gstt3, Cracd, Kcnj12, Il20ra, Pten, Gata3un, Mex3c, Efcc1, Uba6, Prdm15, Col7a1, Lactbl1, Snhg11, Ykt6, Rab4b, Raver2, Rpl24, Gm42878, Hal, Ccdc116, Themis2, Irf9,
Tafa4, Lonrf3, Smarca5, Gimap7, Slco1a4, Ppcdc, Ifih1, Pccb, Fignl1, Zfp280b, Ndufs2, Atf6, Tpr, Rgs11, Castor2, Olr1, Lelp1, Mapk14, Tctn3, Gypc, Rasgrp2, Tmem117, Bcl7b, Map3k2, Pinx1,
Ctdp1, Cdsn, Rnf40, P3h1, Lrrc8b, Dkk2, Rbms1, Ston2, Mycbpap, Kctd1, Zfp706, Cox7a1, Ccdc83, Ankrd27, Pgs1, Sln, Mia2, Ppp1r26, Ddx55, Pygb, Tmem68, Ppp1r7, Tnfsf9, 4933427I04Rik, Tlcd2,
Lrif1, Tspan2, Psmd4, Rtcb, Hax1, Csnk1e, Tbc1d20, Hpgd, Rabl2, Uspl1, Ifnz, Syn2, Gm43552, Eif4g3, Nkain3, Ampd2, Slc4a8, Gm136, Mib1, Rsbn1l, Siglece, Prss33, Llph, Xaf1, Phyhip,
Asxl1, Tsen2, Ttc23, Rdh8, Kcnh1, Neurog3, H2-Q4, Piezo1, Mtmr10, Snf8, Ltv1, Atf3, Zfp185, Slc6a17, Sprtn, Cramp1, Kcnh4, Tgif2, Jkamp, Odad4, Mmp11, Cmc4, Mmd2, Bend5, Mafa,
Slc35d1, Mrps25, Mrpl9, Vangl1, Dmpk, Gtf3c2, Ncoa5, Sema7a, Nomo1, Sirt2, Stra8, Serpinb9c, Higd1c, Smad5, Spata2l, Med1, Aldh4a1, Odad1, Vcf1, Gbf1, Wiz, Zfp874b, Agbl3, Egfl7, Slc16a11,
Nfu1, Mcm3ap, Stt3b, Usp2, Zbtb35, Magoh, Ric8a, Tnfrsf13b, Scnn1b, Prpsap1, Acap2, Tshz2, Atrn, Atp6v1c2, Tlr6, Eif2ak4, Crybg2, Ppp5c, Ddx3x, Golga1, Dync1i2, Tmem184b, Pate2, Rnf31, Fndc7,
Spg11, Ranbp3l, Wfdc10, Asb3, Dnajc1, Commd1b, Hrh3, Pskh1, Irf2, Zfp964, Epx, Gm10309, Bcl6, Gpr25, Atpaf2, Rnmt, Pla2g2a, Wdr11, Vsir, Notum, Gpx1, Cul3, Myo15b, Arhgef6, Dbr1,
Tbc1d2, Gpr146, Supt7l, Slc46a1, Sertad4, Snx9, Iars2, Prpsap2, Qtrt1, Akirin2, Cep83, Lbhd2, Pih1d1, Phlda1, Ush1c, Pnpo, Kdm6a, Vldlr, Mrpl47, Bloc1s5, Slf1, Olfml2a, Ripply3, Ube2d1, Mtx3,
Mib2, Lsm4, Fut10, Nicn1, Cntn2, Tpk1, Gng3, Cdh17, Rnpepl1, Ifit1bl2, Fgf10, Cdhr4, Slc8a2, Acvr1b, Safb2, Elob, Nes, Cep164, Per1, Wbp1, Syt12, Txnrd1, Rbis, Mzt1, Mettl3,
Prss54, U2surp, Ncdn, Pfkm, Zfp503, Mvb12b, Sema6a, Nuf2, Pcid2, Trappc13, Lrrc41, S1pr1, S100a16, Zfp759, Lrrc14, Atp2b4, Nelfe, Ran, Cggbp1, Mpp7, Zfp157, Pik3r2, Dync2li1, Col9a2, Samd9l,
Mgat5b, Vapb, Zfp672, Fibcd1, Whr1, Bud23, Mipol1, Agbl2, Hyal2, Galnt7, Rassf1, Smarcd3, Atf7ip, Rad9a, Uqcrc1, Rgp1, Tdo2, Rrp1b, Gstcd, Stoml1, Wdr74, Agtr1b, Fndc11, Rac1, Zbtb2,
Mrpl10, 6030498E09Rik, Zbtb11, Nr2f6, Ca9, 4931429L15Rik, Tpo, Polr2f, Chchd3, Emilin1, Pid1, Pdgfra, Topbp1, Zdhhc2, Bpnt1, Lrguk, Sez6l, Igsf5, Col26a1, Ddx10, Asic4, Akna, Carmil1, Tapt1, Arhgef17,
Ndufv1, Vsig8, Mier2, Crat, Mtpn, Snrpd2, Peli1, Bbs10, Plxna2, Sri, Card10, Slc35b4, Crnkl1, Ddr1, Trav19, Ikbke, Dcc, Fam216a, Ovol2, Pnpla7, Elovl4, Lrrc8c, Gm3739, Sucnr1, Asz1,
Pfdn6, Wnt3a, Crct1, Mtfr1, Hoxa10, Vps33a, Shisal2a, Cacng6, Gm10406, Brd8, Otud7a, Utp20, Cblb, Vps35, Slc9d1, Calr, Oprl1, Rpl28, Trem3, Or6c3, Smim14, Strip1, Mccc1, Slc19a2, Asf1b,
Fbxw7, Etfbkmt, Mrpl38, Marco, Mri1, Cnbd2, Selenop, Mettl21a, Cd1d1, Jsrp1, Anapc4, Rps6ka6, Dop1b, Atxn2, Odf4, Masp1, Plrg1, Ostm1, Cenpc1, Agrn, Cacna2d1, Ugt1a6a, Cep72, Taf4, Mrpl44,
Csf3, Angel2, Gm28051, Snrpa, Thoc7, Pigl, Etv6, Rtp3, Zfp954, Chrna4, Lingo3, Mettl27, Mis12, Defb3, Hbp1, Syt17, Ltbp1, Tmem37, Lrrc25, Ccdc91, Nrn1l, Plekhf2, Sdc1, Mpped2, Tsc22d1,
Itgb1bp2, Ntrk2, Fgf11, Katnal2, Bcl2, Wdr90, H1f8, Pabpc1, Pdpk1, Mok, Gap43, Skic8, Rrm2b, Eipr1, Cherp, Adnp, Mgst3, Aldh6a1, Rpl18, Tbx20, Pde8a, Gphn, Pef1, Lmna, Entpd7,
Cyfip2, Pnma8a, Il4i1, Gm11627, Plet1, Scnm1, Cyb561a3, Atxn7l3, Cd151, Triml2, Gnb1l, Atp7a, Map4k2, Sema4d, Tex13a, Znrf3, Hes1, Trim43a, Ranbp17, Synpo2, Slc45a4, Snap91, Zfp385a, Lcp1, Srsf12,
Srgap3, Papola, Gopc, Tsc22d2, Orc4, Csrp1, Pip5kl1, Klhl18, Hexim1, Cnmd, Gm44503, Mrm2, Tbccd1, Icam2, LTO1, Rbm8a, Ndufs8, Hells, Plekhh3, Mis18a, Ovgp1, Rest, Eif4h, Zfp995, Nrsn2,
Mgme1, Ncoa7, Ifnl2, Lysmd4, Josd1, Rarg, Sycn, Dpysl2, Gng10, Gfm2, Wee2, Afp, Rhbdd3, Wnt5a, Arb2a, Tcp11l1, Pogk, Or6b3, Rnf214, Rab22a, Zfp760, Pes1, Ugt8a, Rnf152, Lrrk1,
Ntsr1, Nova1, Bglap2, Arl5b, Cyp2a22, Pdlim4, Sall2, Cetn3, Sorbs1, Pla2g4b, Clec4a2, L3hypdh, Atosa, Gldn, Rps3, Odf2l, Ak9, Vasp, Flcn, Phf11b, Coq5, Tgif1, Cand1, Ncbp1, Pcdhga7,
Rabepk, Cdk5rap1, Zfp92, Aagab, Stox1, Or2b11, Cep20, Crxos, Cdc27, Nr1d1, Slc25a39, Adipor1, Rnasel, Cdk2, Acp5, Pigq, Npy5r, Ice1, Tox4, Ssr4, Ewsr1, Vav1, Ambra1, Rusc1, Cenpa,
Csnk1g3, Ccdc112, Bltp1, Trim7, Smyd4, Ubald2, H2bc3, Trpc4ap, Pgap4, Cd84, Pim3, Setbp1, Slc35f5, Syt8, Ddx17, Gmds, Ccdc38, Dph6, Als2, Tal2, Tm4sf5, Ccdc190, Rrp15, Hmgb1, B4galnt1,
Nedd9, Vps54, Ung, Vps4b, Cdkl3, Klc3, Arhgap33, Il1rapl2, Cep44, Thbs4, Igsf21, Prex1, Gdf3, Emp3, Ndel1, Polr1has, Rnf166, Dmrt3, Slc43a2, Il31, Banf2, Tbc1d2b, Rgs17, Faap24, H2ax,
Txlnb, Glrx5, Snx21, Nckap5l, Syndig1l, Mast2, 4933408J17Rik, Mgat4b, Chd3, Rasgef1c, Ddhd2, Terb1, Ube2j1, Kif24, Adgrl4, Zfp946, Cers5, Foxm1, Immt, Pik3r3, Tsnaxip1, Gdi1, Gm9881, Psrc1, Cpsf6,
Kif21b, Cacng7, Psmg3, Gemin7, Tmem42, Dusp16, Arid3a, Acot13, Or10al6, Gm815, Phldb3, Scrn2, Gm5148, Supv3l1, Gm28557, Zcchc14, Spata16, Myom3, Ccr5, Rgcc, Specc1, Tmem14a, Clic1, Klhl35, Sowahb,
Nr1h3, Ppp6r1, Trip12, Dvl2, Meioc, Aire, Zfp444, Gzme, Qrich1, Gm9922, Zfp709, Zscan20, Bdkrb1, Hectd3, Ift88, Sec24c, Man1b1, Esrra, Aadac, Septin2, Rfx2, Adra1b, Mppe1, Degs2, Nif3l1,
Tbx1, Scg3, Snip1, Grm1, Mtcl1, Rassf7, Aplnr, Rpl8, Fen1, Defb45, Abcd3, Napb, Ptch2, Capn3, Itk, Rnf10, Pfkp, Otud6b, Golt1b, Timm8a1, 2010315B03Rik, Papolg, Klhl22, Cyld, Zfp976,
Noct, Kdm4b, Dph3, Eef1g, Pcyox1l, Fbxo17, Actr8, Gipc1, Hsh2d, Nek9, Hk3, Ssc5d, Rps28, Hmg20a, Trim13, Lrrc8e, Unc5c, Rsu1, Ndrg1, Eif2ak2, Psmb9, Adgrb1, Cyb561d2, Abl1, Tppp,
Ubxn8, Hsf1, Macroh2a1, Pus7l, Wdr77, Prps1, Rbpjl, Dennd1a, Cetn2, Uap1l1, Tsfm, Fbrs, Calhm3, 4933424G06Rik, Parp10, Aldh16a1, Rpl10, Slc25a30, Hes7, Dapl1, Clk4, Or10al7, Emx1, Fbxl20, Zcchc8,
Plch1, Atp5f1b, Carf, Mettl25b, Cygb, Lad1, Ipo5, Colec12, Pdcd6, B9d2, Gsx2, Wasf3, Tapbpl, Sympk, Anxa4, Foxk2, Pgm2, Wac, Fbxl2, Bbc3, Ap3s2, Abca14, Gemin8, Otud6a, Gemin4,
Abcc3, Trmt2a, Gfra1, Fcsk, Aplf, Kin, Agap2, P3h3, Frat2, Slain1, Pgk1, Uty, Cox7c, Zbtb1, Nabp2, Pcgf3, Vamp2, Eloc, Rfx6, Catsperd, Pdlim2, Slc15a2, Cacna1g, Mrps27, Rps23rg1,
Snrnp48, Fbxo33, Zswim7, Calm2, C2cd3, Kctd15, Eef2k, Rps2, Rabgap1l, Cracr2b, Amn1, Edem3, Napsa, Glyat, Inca1, Timm44, Dars2, Hpd, Vwa3a, CK137956, Bbs7, Tnfrsf4, Cyp1a2, Atp5pb, Gabpb2,
Epha8, Kat7, Stx17, Arhgef2, Brat1, Hpdl, Rasa3, Dnajb6, Gm37988, Thnsl2, Ttc21b, Mag, Gm15557, E4f1, Rell2, Clec3a, Kcnn1, Pacs1, Cthrc1, Ppp1r12c, Vwa3b, Stx6, Hdac5, Isy1, Cimap1c,
Itga9, Krr1, Fam220a, Defb15, Dhrs7, Nr4a2, Sltm, Kcnj15, Nr4a1, Dpysl3, Dapk3, Noc4l, Plpp5, Sil1, Rftn2, Slc22a20, Slc4a10, Cd74, E130114P18Rik, Zfp61, Rbm38, Zfp148, Itgb1bp1, Ero1b, Wnt2b,
Wscd1, Zfp111, Marchf10, Hnrnph2, Coq2, Ncbp2, Exosc10, Tbc1d24, Oit3, Smpd3, Stim2, Sult2b1, Tcap, Kcnq5, Cyp8b1, Fbxl14, Timmdc1, Dnajc17, Cdh13, Snorc, Pcare, Lancl3, Tra2a, Plce1, Sec13,
Prl, Troap, Pbld2, Dnase1, Trpc5, Dynll2, Or3a1b, Trim24, Osgin1, Pyurf, Abca4, Bin3, Gm42669, Map2k2, Fbxo24, Lce3e, Pnpla8, Nrros, Gm10271, Fcer2a, Nxt1, Ubxn1, Retn, Cirbp, Muc20,
Rdh10, Ptpn6, Spc24, Atg9b, Selenoi, Gna14, Ralb, Ube2j2, Slc45a3, Psmb1, Spata46, Rfx1, Kctd7, 4930564D02Rik, Zranb1, Letmd1, Slc26a11, Taf7l2, Pomp, Cnpy2, Wtip, Usp46, Klc4, Fanca, St7,
Zfp423, Strap, B230307C23Rik, P2ry10b, Rbm10, Pla1a, Greb1l, Glcci1, Tpd52l1, Slc26a3, Rhou, Gm15517, Defb21, Nup42, Spry4, Lrrc58, Ifi30, Dhx29, Nmbr, Plxdc1, Uggt2, Fam107b, Dpy19l2, Spag7, Arfgap1,
Kcnc2, Abcg8, Slc5a5, Adss2, Irf2bp2, Abi2, Gm2381, Grb10, A4galt, Palm3, Cgrrf1, Prdm14, Layn, Slc60a1, Camk1, Tango2, Elmo1, Tlr4, Pex5, Fam222b, Mt1, Uck2, Rpl3, Ndufb2, Popdc2,
Sbno1, Dnah9, Taf1b, Pou4f3, Ism1, Ppargc1b, Gm15446, Plod3, Rnaseh2a, Kntc1, Gtf2h2, Ceacam10, Aanat, Fam184a, Dlg4, Krt1, Hoxa3, Mapk3, Washc5, Smim17, Lhfpl7, Sgsm2, Jam3, Frmd7, Ahcy,
Togaram1, Epor, Ap1m1, Ak5, Lta4h, Calhm6, Mfap1a, Runx1t1, Cox5a, Usp43, Tgfbr3, Rab3b, Czib, Prcd, Hoxb9, Zdhhc18, Erp29, Polr1a, Jmjd1c, Pithd1, Plekhg4, Mlip, Wasl, Prima1, Slc23a2,
Ddx18, Hnf1a, Eme2, Vps29, 2310057M21Rik, D930048N14Rik, Gm10941, Arap1, Tssk3, Utp25, Arpc3, Hars1, Sh3rf3, Bloc1s4, Bank1, Hrk, Slc26a2, Mtcl2, Nadk2, Rad21, Dnah10, Socs4, Krt82, Card9, Rae1,
Lats1, Ncbp2as2, Gm5475, Birc2, Ndufa6, Ggct, Ankrd66, Ftl1, Edem1, Kras, Ptprn, Rab39a, Ube2w, Dynlrb1, Il17b, Nfxl1, Lef1, Sirt1, Vma22, Tnfaip8, Zbtb7c, H3c2, Nvl, Pcbp1, Apeh,
Cspp1, Cog1, Nectin1, Tuba1b, Glg1, Gh, Uba1, Or8s5, Mpp4, Tmed9, Dync1li2, Rfwd3, R3hdm4, Arhgap45, Sar1b, Kcnma1, Rabac1, Xpa, Pycr1, Cadps, Cyp26a1, Bag2, Phyhd1, Sec22a, Sh2d4a,
Sesn3, Cpeb1, Rufy4, Mtg2, Cped1, Zfp369, Iqcc, Ccdc85a, Rusc2, Rnf225, 2410002F23Rik, Rpap2, Gng12, Dnajc30, Sft2d2, Sspn, Blm, Zbtb44, Nme3, Ankrd29, Zfp791, Enkur, Pptc7, Chpf, Kifc1,
Zfp606, Tdrd7, Aph1c, Dusp26, Syt11, Rgs7bp, Ccdc171, Sumo3, Sez6, Zcchc9, Rps10, Zbtb38, Clta, Kbtbd4, Cadm2, Snx20, Prss29, Shisa3, Cdhr3, Mt-Cyb, Lrrc2, Rabif, Fbxo42, Or2z9, Tspan17,
Mcts2, Plekha6, Kit, Ms4a19, Gm3625, Cyyr1, Fstl3, Adamts2, Clspn, Pdik1l, Gars1, Gk5, Suz12, Pogz, Ado, Spryd3, Xylt1, Cdh5, Elmod2, Cers4, Cfd, Mrps33, Cbx7, Cenpv, Rack1,
Ap1s3, Scml2, Itprid2, Hdlbp, Slc36a1, Bcl11b, Riok2, Dcun1d2, Celf1, Ceacam20, Parl, Ctla4, Tmem98, Ssna1, H2ac22, Tsr3, Cep290, Sntb2, Zc3h11a, Agpat2, Rnf19b, Zfp280c, Sec23ip, Uqcrh, Elmo2,
Ubr2, Syt9, Lsp1, Syngap1, Agtpbp1, Pigw, Psmb3, Bnip3, Pdia5, Krtap10-33, Sun1, Unc45a, Sema3f, Msi2, Nrtn, Hfm1, Med28, Polr3b, Cmtr2, Echdc2, Arsa, Tff2, Lime1, Mex3b, Atg9a,
Pgm1, Klk1b27, Prkab2, Rps20, Zfp384, Ppp2r2a, Lilrb4a, Rsph10b, Ipo8, Serinc5, Tax1bp1, Eif3d, Pax8, Cdk12, Prr15, Apol7a, Sap30bp, Abhd13, Diaph1, Ift27, B3galt4, Ppih, Ogfod3, Polr1e, Os9,
Stmn4, Arpp21, Iars1, Sirt7, Stk10, Pik3c2g, Aurka, Prkag3, Sh3bgr, Spz1, Ntn4, Afap1l1, Snurf, Efna4, Arih2, Fbxw10, 1700013G24Rik, Nhlrc4, Gm13030, H4c1, Auts2, Plpp7, Terf1, Utp14b, Otub1,
Dst, Zmynd8, Igsf9, Gstm4, Gprasp1, Vezt, Mical2, Txnl4b, Taar5, Cpne5, Prkar1a, Gpr176, Ghr, Ntf3, Kank4, Dpm2, Actn1, Zer1, Gm11939, Ip6k1, Zfp959, Fam110a, Treh, Chuk, Abhd11,
Snrk, Garin5a, Ech1, Mrps24, Secisbp2, Cdk17, Gm9837, Mnd1, Prdx5, Vamp5, Gmppb, Wfdc11, Hnrnpul1, Vps18, Mucl3, Rcbtb1, Thap1, Ptpru, Utp3, Vmn1r49, Tasp1, Susd2, Sarnp, Mcmdc2, Fank1,
Gm17535, 4921513I03Rik, Hmgn1, Tmem71, Jarid2, Arhgap25, Ppm1f, Hoxd9, Fam169a, Kbtbd12, Xab2, Polb, Gramd4, Zdhhc3, Anapc11, Eps15l1, R3hcc1l, Kdm3a, Ahsa1, Vps37d, Strada, Zfp715, Slc33a2, Pigs, Erbin,
Gm8206, Krt90, Hebp1, Hnrnpab, Kcnh8, Tor1a, Tomm70a, Kcnab3, Hspa4l, Snx4, Zfp638, Twist1, Lmo4, Zfp541, Clec4a1, Fbxo32, Fbln7, Poll, Cnnm2, Tmem218, Il1rap, Cpeb4, Pou6f1, Usp16, Cd33,
Pamr1, Lrp4, Dlc1, Prkcd, Slc66a2, Kif5b, Eci3, Cstad, Gm10643, Atad2b, Zswim2, Itga7, Fam131a, Rpl34, Ophn1, Klhl11, Gm10306, Cd79b, Cops8, Snrpb, Arrdc5, Atp7b, Bdp1, Serpina11, Rnf181,
Slitrk3, Gm8113, Ntaq1, Pacsin2, Fam219b, Satb2, Ciita, Shmt2, Evi2b, Pde7a, C1qtnf3, Kash5, Dcaf13, Alkbh1, Fgf23, Nos1, Mttp, Csk, Nudt1, Pdss1, Marchf3, Arhgap21, Pgap3, Cul2, Atf4,
Yy1, Adam10, Ankfy1, Tet2, Dpys, Fdx1, Cdc20b, Cfap58, Lsr, Serf1, Rab3c, Svbp, Crlf2, Yrdc, Adam33, Slc4a3, Abi1, Grpel1, Ier5, Hoxc8, Dcp1b, Gpr37l1, Mesp2, Rnf14, Rpl35,
Lrrc17, Map2k5, Zfp109, A330017A19Rik, Tmco6, Prpf40a, Idnk, Rps6ka1, Naf1, Fam13b, Wdfy2, Acad8, Alkbh5, Prtn3, Dmtf1, Gtpbp10, Abtb3, Abhd17a, Atcay, Clasp1, Zfp773, Lamp2, Dmrtc2, Pole, Apc,
Slu7, Armh3, Cnbp, Fam149b, Gtpbp6, Zfp617, Alg11, Pmaip1, Tmem167, Kdm5b, Bhmt2, Ffar2, Bsn, Slc27a3, B3galt5, Trnt1, Il1r2, Dhx30, Pigz, Glo1, Ttc17, Aco1, Npdc1, Lrp2bp, Fbxo5,
H2-DMb2, Ski, Ano2, Slc9a9, Kdsr, Prpf4b, Srp14, Mc1r, Hace1, Tfb1m, Nek6, Pcnx3, Sdhaf4, Rogdi, Inpp5e, Ppcs, Actl7a, Prss32, Fam53a, Slc16a8, Rnf150, Flna, Gm12886, Mettl9, Ankrd34a,
Ralgapa1, Eef1akmt3, Pus10, Nkiras2, Ncoa6, Trip13, H2ac1, Nr2e1, Pa2g4, Ttll1, Scmh1, Mplkip, Ankef1, Prune1, Zc3h12d, Brms1, Morn2, Ccr9, Asic1, Btaf1, Krtap20-2, Cnot8, Slc25a26, Vapa, Ptgr3,
Eya3, Klf15, Npm1, Frmpd1, Esrrb, Gpr157, Fam178b, Ndufb4, Det1, Lcn2, Smagp, Dcps, Ccdc85c, Phldb1, Mturn, Fasn, Pym1, Lrrc73, Col1a2, Fabp12, Meltf, Lzts1, Traip, Or2t43, C4b,
Gm11214, Sp100, Atp5mf, Tstd3, Garin1b, Adprs, Cog6, Hacl1, Btbd8, Gad1, Mrps34, Gabbr2, Kif9, Lamb2, Alox12b, Fbxw11, Rp9, Ccni, Ptpn7, Rpl36, Arl5a, Mrps14, Katnbl1, Irak1, Tssc4,
Gtf3a, Prrt1, Vps28, Btk, Hyi, Yy2, Anxa1, Sdhc, Psen2, Acsl1, Krtap10-31, Pop1, Ca10, Izumo4, Idi1, Mthfd2, Elf1, Rfc4, Ccdc88b, Hnrnph1, Mybpc2, Clec2h, Acsl3, Gabpb1, Setd5,
Slc9a7, Kcnt1, Sub1, Lss, Acy1, Slc6a7, Lpar3, Ift52, Ribc2, Ska1, Ifi203, Mink1, Vps39, Pgrmc1, Ppm1d, Entpd5, Nmb, Fam217b, Surf6, Or2w3b, Ehhadh, Hoxb13, Jun, Hgfac, Krt8,
Gm17482, Arhgap42, Ubtd2, Swap70, Bmal1, Mief2, Pmepa1, Emid1, Cdk9, Slc22a7, Alkbh7, Trpv2, Ctnna1, 2810021J22Rik, Lmbrd2, Commd7, Fuom, Fgfr1, Pdzd7, Trappc9, Cep126, Srsf3, Adgrd1, Smcr8, Gm4131,
Prr13, Nipsnap3a, Usp19, Slc51b, Rab1b, Pxt1, Flrt1, Apbb1, Zfp988, Cbr4, Phkg2, Cpeb2, Orai1, Astl, Rab27a, Pgpep1, Tcp11l2, Slc25a47, Itga5, Gip, Cachd1, Arfip1, Jhy, Tmem150c, Lrrc59,
Parp11, Lmln, Drc10, Papolb, Sqor, Pxmp4, Cux2, Setd7, Cenatac, Ctdspl2, Lgr5, 3110018I06Rik, Ankrd34b, Npl, Catsper3, Tmem161a, Mlf2, Fancl, Lipt2, Dpp6, Ppp1r12a, Nlrp6, Dnajc9, Cntnap2, Afg1l,
Gfra4, Gabbr1, Hhip, Snx7, Dock1, Kcng3, Cr2, Sec14l3, Zfp646, Lin28a, Actb, Tmem200c, D16Ertd472e, Misfa, Mybph, Egfl8, Espl1, Katnip, Unc5a, Gna12, Cenpn, Camk1d, Zfp426, Thpo, Foxj2,
Smim30, Spink10, Tm7sf2, Exph5, Ap2a2, Sfmbt2, Plcxd2, Ubac1, Uqcc4, Ap1g2, Zfp59, Cdh3, Alg6, Pex6, Lrrc38, Ptp4a2, Rpusd4, Ptpre, 4930507D05Rik, Nup160, A830005F24Rik, Heatr5a, Lin54, Baiap2, Chn1,
Taf15, Aqp11, Nkx2-9, Grin2d, Emc8, Prdm4, Ppl, Kctd9, Nudt7, Med22, Ces2f, Maml3, Sema6c, Tmem263, Patj, Bbox1, Svip, Klk1b16, Pgm3, Celsr2, Ccl6, Thada, Cfap298, Wapl, Gatm,
Dynlt5, Tbc1d13, Fam219a, Dock2, Ppil2, Spc25, Hsf5, Hectd1, Ap2a1, Akr1c19, Trim59, Ro60, Gm10521, Selenoh, Lipg, Bap1, Or8s10, Dnase2a, Dld, Ca4, Gm5464, Zfp207, Klhl32, Odr4, Nudt8,
Tex22, Nnt, Krtap12-22, Fah, Clptm1l, Ndc80, Wfdc12, Padi2, Ido2, Cttn, Smim41, Top1mt, Ramacl, Insyn1, Fhit, Khdc4, Clcn6, Nhlrc1, Cd53, Fcor, Kcnj1, Ripor2, Sdf2, Nphs2, Crispld2,
Tfam, Wdr36, Gclm, Anp32e, Akirin1, Evi5, Egln3, Pms2, Tpm1, Gmpr, Nat8l, Myh9, Plekha7, Prr23a1, Abhd2, Nup93, Pgls, Tusc3, Prr15l, Rpl7, Fam168a, Ptger4, Zng1, Akap8, Plk1,
Garem1, Psma1, Spmip2, Atp6v0b, Wipi1, Crebzf, Grsf1, Fcgr1, Bricd5, Lrrc75a, Casp8ap2, Pdk4, Nxph1, Tmem106c, Blzf1, Slc16a5, Cacnb1, Cldn10, Ccdc167, Pgbd5, Wbp1l, Rundc3a, Foxi2, Spint1, Kif23,
Gpr160, Dab2ip, Reep6, Mtfr2, Gm20458, Zfp282, Psmf1, Rubcn, Wrn, Tulp4, Atf5, Golga4, Ighv2-3, Atf6b, Ltk, Oat, Ing2, Dcp2, Rnf5, Prrx2, Tnfaip1, Slc35a5, Cisd3, Baiap2l2, Fsd1,
Cavin1, Ifi35, Pecr, Cox15, Preb, Efcab3, Krt7, Tnfsf11, Rhbdd2, Cse1l, Ece1, Ermardl2, Ugt1a9, Npr3, Spata2, Tcea1, Uchl5, Dcdc2c, Mzf1, Mcm3, Ly6e, Gbx2, Tnfrsf19, Sema3c, Leprot,
Ankrd13b, Ocel1, Krt71, Dtymk, Slc17a5, Ccdc182, Fzd1, Arhgap20, Fut9, Sucla2, Piwil1, Socs3, Emc10, Gins1, Asb7, Trim46, Pde5a, Chtf8, Snx29, Ikzf5, Rgs18, Gm9821, Zfr2, Cep89, Smim31,
Zfp169, Krtap10-4, Slc25a41, Setd3, Plekhb1, Ggt7, Rnf180, Rrp9, Mlst8, Cmas, Trim52, Pms1, Tars1, Ptma, Tub, Vbp1, Lap3, Zbtb8os, Mdfi, Dhrs11, Tarbp1, Lrp11, 3830408C21Rik, Gstm5, Dcaf8,
Tbcd, Rps15a, Lrrc40, Nkain1, Fam72a, Ccl25, Gm4791, Slc39a9, Mrpl19, Ptgir, Med24, Rtn3, Cadm1, Cfap157, Mrc2, 1700128F08Rik, Lcp2, Sorcs2, Majin, Dip2a, Scgb1b3, Vegfb, Slc23a1, Map2k3, Or12e10,
Arhgef40, Pdcd5, Gpn3, Cad, Cnep1r1, Chac1, Saysd1, Cald1, Plaa, Smok2a, Kcnj14, Mfng, Dnaja3, Aamp, Slc35b2, Foxc2, Nudt12, Dusp4, Pde4b, Ip6k2, Mgmt, Stt3a, Iscu, Enah, Slc16a13,
Pank2, Bmp8a, Slc38a7, P4htm, Tnc, Cox6b1, Esrp1, Ifnar2, Dhx33, Bcl2l13, Taf1d, Trpv1, Aqp3, 4930519G04Rik, Prnp, Fez2, 4930544L04Rik, Flot2, Gnpnat1, Lst1, Gm19684, Gcn1, Liat1, Tmem258, Pnma8b,
Ssu2, Kitl, Upk3bl, Pim2, Cd300ld, Mertk, Nmu, Them5, Ociad1, Paics, Ppp1r1b, Ugt1a2, Mrpl42, Calcr, Nphp4, Usp42, Rimbp2, Gnai2, Tedc2, Prkg2, Chaf1a, Rtf1, G3bp1, Ap1g1, Zmpste24,
Ctnnal1, Agbl5, Fam114a1, Engase, Atoh1, Lat2, Sgk3, Gm10188, Cpne3, Slc25a54, Scd4, Eef2kmt, Dhdds, Onecut1, Tpcn2, Golim4, Crem, Bin2, Naa50, Rpusd1, Dnaaf19, Leprotl1, Gnal, Nucleolin, Ppan,
Asxl3, Pknox2, Pde6h, Ncaph, Dnajb5, Cep97, Tmem39b, Aldh3b3, Zfp248, Slc26a5, Gm10800, Camk2d, Tnnt3, Tmem39a, Camk2b, Prkce, Arfgef1, Stxbp3, Them4, Slc47a2, Prss51, Entrep1, Gm10203, Ms4a6d, Pced1b,
Sec61a2, Zswim1, Xcl1, Cfap161, Rap1gap2, Kat6a, Blvra, Htra1, Bcan, Zfp184, Ccdc117, Gpatch3, Rnf13, 2210016L21Rik, Neurl4, Nck1, Tmeff2, Ak1, Ldoc1, S1pr5, Gcsh, Spin2e, B4galnt3, Eid2b, Zfp28,
Zfp386, Rassf4, Rab20, Zfp82, 1700109H08Rik, Atp5pf, Slurp1, Zmiz1, Gdf9, Ces1c, Fmo5, Fmnl1, Pdgfa, Triap1, Vax2, Samd10, Ube2c, Trex1, Gsr, Ormdl1, Scaf11, Primpol, Uso1, Trpv3, Proser2,
Lrriq4, Ldlrad4, Bcr, Garre1, Npsr1, Gfra3, Mex3a, Grem2, Babam2, Zcchc2, Gse1, Slc9b1, Pdcd7, Peg10, Clcn7, Slc41a1, Cck, Gata3os, Wdr75, Dpf3, Ppm1l, Amfr, Syt15, Lrpap1, Zfp639,
Hsp90ab1, Nup155, St3gal3, Adgrl2, Wdr48, Nab2, Nebl, Mecom, Cdkal1, Ptges, Pole3, Ccbe1, Acvrl1, Xntrpc, Gdpgp1, Etfa, Or10ak8, Mpl, Zc3hav1l, Catip, Gprasp2, Tatdn3, Tcfl5, Crhr2, Rin3,
Rasgrf1, Tnfrsf1b, Cop1, Fam163a, Actn2, Tpd52, Coa4, Pck2, Lars2, Marchf11, Rfxap, Tmem101, Cd180, Ppp1r42, Fcho2, Otulin, Sh3bgrl2, Trit1, Arhgap24, Prom2, Ubfd1, Emilin3, Sdc4, Kpna4, Tanc2,
Penk, Pax4, Aqr, Epha10, 1810024B03Rik, Nbeal1, Ccdc63, Ltbr, Batf3, Pcca, Vsx1, Tmem26, Pan3, Ldlrap1, Cfp, Cass4, Hmgxb4, Tenm3, Fam120b, Me2, Rasef, Prm2, Zfp629, Spns1, Serp2,
Zfas1, Chek2, Fam229a, Ropn1l, Ap4e1, Insig1, Tubg1, Fstl4, Cwf19l1, Nav3, Cxxc5, Pja2, Dzip1l, Gsdma, Mapkapk2, Brox, Cxadr, Kcna3, Rasl12, Isca1, Gale, Zbtb46, Uqcc6, Lpo, Bicdl2,
Rasl10a, Ccar2, Lcorl, Trpm2, Rap1b, Trav13n-4, Mcph1, Smarcd1, Hdgfl2, Tsga10, Fam199x, Or55b3, Arid4a, Cadm4, Mtcp1, Pabpc6, Il10rb, Npm3, Ints12, Exosc3, Mgp, H60c, Mybpc3, Ap1ar, Ascc1,
Nlrx1, Ddc, E030018B13Rik, Ifrd2, Gm20521, Stat5b, Crabp2, Psmc4, Aven, Vcpip1, Vipr1, Stpg4, Snrnp70, Trps1, Tmem138, Med20, Atp1b1, Cplane2, Kctd6, Epb42, Taf6l, Tppp3, Exoc3l2, Zfp850, Rab30,
Tktl1, Ap2s1, Semg1, Pcyox1, Cryl1, Tdh, Rln3, Zkscan17, Luzp1, Ptpra, Glb1l2, Slc29a3, Irak4, Ppp1r9b, H2ac7, Scfd2, Slc4a4, Calcb, Rnf207, Spef1, Ubr3, Psd4, Mov10, Hr, F930015N05Rik,
Mtss1, Luc7l2, Helb, Znfx1, Drc3, Sel1l3, Pcolce, Mks1, Zfp286, Foxa2, Pax9, Sftpc, Calb2, Cpne8, Mob3b, Rxfp4, Endov, Klk1, Prcp, Arl4a, Hpca, Nap1l1, Ptprf, Cyct, Gm21969,
Tmem177, Cdc42ep1, Ppp1r21, Cimap1d, Sass6, Nr2e3, C1qbp, Tmem126b, Fezf2, Zfp354a, Zfp804b, Fgf20, Osbpl10, Csdc2, Tyw5, Il7, Itgb5, Slc25a5, Atp5mc2, Arhgef19, Creg1, Timm8a2, Glipr2, Vma12, Krt72,
Hlf, Cenpu, Sun3, Glrx2, Ccl24, Prrc1, Srsf11, Stard9, Med17, D630045J12Rik, Smug1, Ankrd45, Apela, Qrfp, Nmnat1, Nfix, Mxd4, Mtco2, Hsd17b8, Defb42, Atad1, Trmt1, Tnfaip2, Osr2, Tnip3,
Rfc3, Plxdc2, Zfp957, Wdpcp, Mdm2, Glipr1, Phospho2, Zfyve9, Timm22, Fnbp1, Gngt2, Entpd1, Klrg2, Ttc16, Dbndd1, Cfhr2, Hccs, Atp1a3, Adgre5, Tm2d1, Hhex, Ccdc138, Senp3, Wdfy3, Prlr,
Poc5, Terf2, Rab14, Gng4, Hydin, Epo, Slc25a21, Ppm1g, Ovol1, Phkg1, Rpusd2, Sbk3, Peds1, 1700018B08Rik, Upp1, Rdh5, Ess2, Rtn1, Mapk1, Camk2g, Plagl1, U2af2, Prss47, Fbxo8, Pex26,
Prkcg, Hoxd3, Cox6c, Xrcc6, Slc12a6, Ccn2, Agap3, Rgs22, Mrap, Kdm4a, Igf2bp1, Pbx3, Prorp, Ccdc33, Gm20696, Spata31d1b, Sh3tc1, Zfp1008, Thbs3, Ncln, Gpatch11, Ccnt1, Mt2, Bpifa3, Gng7,
Sh3glb1, Mnat1, Nkx2-3, Cacna1c, Prr14, Slc4a1, Gdpd5, Or4a70, Gda, Avpi1, Gabrg3, Get4, Cmtm8, Gabra1, Prps2, Dnajb9, Polr2a, Picalm, Clic3, Gpr85, Lsm2, Lrrc37, Palld, Rassf8, Cbr2,
Ceacam16, Zranb3, St6galnac4, Vps13a, Sdc3, Srpk1, Tia1, Slc25a1, Tmem38a, 4921504E06Rik, Sct, Rpl23, Prpf38a, Gas2, Plag1, Baiap3, Pou2f1, Exoc5, Pi16, Spmap2l, Bub3, Gpr35, Tead2, Ppp1r3f, Ppp1r15b,
Gna13, Ccdc25, Drc11l, Acbd4, Zfp446, Gm20503, Ifi207, Cd247, D8Ertd738e, Sdad1, Spns2, Serinc1, Klf7, Gstk1, Tnik, Fbxl18, Slamf7, Sesn1, Sack1e, Rab37, Apoc2, Smap2, Chaf1b, Sh3gl3, Fbxo44,
Gtf3c4, Ric1, Wdr27, Vps26b, Bdh1, Marchf1, Kcnk7, Nme2, Ighv1-67, Deup1, Opn4, Cacng4, Tvp23b, Tmem63b, Ndufa9, Hoxd4, Naga, Vmn1r4, Sik1, Cnot1, AU041133, Or2r11, Bcap29, Eif3k, Trbv14,
Arl6, Sel1l2, Uqcc1, Zfp511, Ppic, Tmem175, Frat1, Sema6d, Prop1, Lce1j, Abhd4, Rnf19a, C1ra, Mmaa, Emb, Znrf4, Erg28, Bod1l, Asphd1, Hnrnpdl, Ldlrad2, Ptpn12, Ghrhr, Sla2, Ppp1r14b,
Lama4, Scml4, Med18, Card14, 2700049A03Rik, Il1r1, Pars2, Pfn4, Xrn1, Ptrh1, Camta2, Cd274, Dnajc18, Stab2, Pals1, Pam, Fgfr3, Ncapg2, Plxnb1, Gm10837, Gfm1, Wsb1, Rnf215, Zfp948, Coro6,
Cldn23, Birc5, Acvr2a, Sh2d6, Fbxo3, Usf1, Gsto2, Guf1, Ercc6, Sez6l2, Zfp57, Mtx2, Zrsr2-ps1, Cybrd1, Scnn1a, Mcrip1, Or9s13, Gstt2, Mphosph9, Ube2g2, Aldh3b1, Slc27a2, Slc1a6, Vps35l, Acadm,
Lbr, Slc14a2, Svop, Rpain, Lrrc36, Araf, Fam181a, Bahcc1, Lrrc32, Wnt5b, Pi4kb, Cstf1, Tfap2b, Nipal2, Adck2, Trpm7, Cnot4, Gabrr3, Lhx5, Esd, Lair1, Pde6a, Arl10, Grn, Pcbp4,
Mr1, Pth1r, Gm9949, Kdm1a, Zdhhc20, Mzb1, Pitpnm2, Emp1, Mrpl51, Cdc42ep3, Ptbp2, Topaz1, Slc30a1, Mafk, Cstf2t, Rasa2, Get1, Gm10782, Gm9936, Endou, Tomm20, Misp3, Slc35g2, Smim19, Gm28053,
Dnah2, Unc13d, Adamts16, Myl3, Fzr1, Csf2rb, Slc16a10, Rrm1, Ankdd1b, Spef1l, Nectin2, Traf3, Pdcd11, Trmt10b, Col6a6, Zfp558, Rora, Gnat1, Lrrc45, Mgst2, Manf, Mark4, Psmb2, Ankrd1, Rbp7,
Ngly1, Zfp689, Asrgl1, Drc11, Uros, Fabp1, Lrrfip1, Hbs1l, Psd3, Hgh1, Elf5, Septin4, Gpr153, Ppp4r2, Kif2a, Slc39a14, Klhdc2, Zfp740, Mrpl55, Pspc1, Fut7, Setmar, Gm3164, Slc12a3, Krt17,
Eif3i, Ipp, Lmntd1, Dapk1, Nap1l4, Ralgds, Fbxl4, Gm10699, Rbpms, Mob1a, Celf2, Slc25a42, Arhgef26, Adamtsl2, Eif6, Qrfprl, Usp28, Washc1, Ccdc6, Asnsd1, Fam186a, Armcx1, Edrf1, Taco1, Mrps18b,
Frg1, Fam3c, Cltc, Upf3b, Cnot6l, S1pr4, Dus3l, Ppp2r2c, Cacul1, Hmbs, Ak6, Acox2, Pde7b, Dclre1a, Rragd, Tfr2, Cpt1b, Wnt7b, Rabgap1, Bag1, Map3k7, Zfp668, Net1, Serinc3, Dph7,
Prim2, Synj2, Myef2, Dach1, Cdkl4, Arhgef7, C1qtnf12, Tmem201, Sox30, Ttc19, Mtrex, Alas1, Gm5617, Ndufaf7, Sp1, Racgap1, Lrriq1, Pcnp, Phactr3, Sncaip, Mansc4, Tstd2, Aqp1, Klk1b3, Ndufs6,
Tomm6, Zmynd10, Tmem243, 2810408A11Rik, Fndc3b, Clec4d, Scn10a, Tgfb2, Tradd, Chchd4, Naa15, Cutal, Nr4a3, Ccdc97, Sds, Catsper4, Ube2h, Mbip, Ppp1r18, Slc52a3, Stk24, Gm42420, Cul4b, Neu2, Cpped1,
Obp2a, Chchd6, Ppp1r3e, Memo1, Ccdc9, Usp49, Fads2, Tom1l1, Med16, Zic1, Bmpr2, Tmem245, Kctd2, Ndufaf6, D5Ertd579e, Lsm11, Rbsn, Or10j5, Sdcbp2, Edc4, Fxyd7, Art4, Atmin, Cdc42, Arap3,
Kcnh2, Sh3bp5l, Ptpn4, Brca2, Arl13b, Meis2, Ppp2r5e, Dad1, Spon1, Smco2, Dhrs9, Bbof1, Abhd5, Pla2g4f, Yif1a, Epha3, Tspyl5, Zfp710, Fam110b, Pigyl, Stk32a, Sirt4, Larp7, Krt88, Baalc,
Fam50b, Eps8, Eif3e, Sntg1, Hadh, Lrrc15, Gm26938, Jagn1, Tmem260, Samd11, Zfp763, Psmb10, Slfn2, Acbd6, Mogs, Mog, Cdc25b, Hspe1, Mex3d, Cntnap5a, Mast3, Stk40, Thsd7a, Atp6v1b2, Zfp956,
Zbtb12, Aurkb, Hsd3b7, Brcc3, Kiz, Or1x2, Srf, Sack1d, Kctd20, Smco3, Glis2, Lypd6, Zfp141, Lyset, Slx1b, Synpo, Lats2, Polm, Fam53b, Nlrp3, Ncr1, Ankhd1, Fech, Trim21, Lyn,
Dact3, Umad1, Krt15, Treml2, Mphosph6, Shq1, Spred1, Slc30a10, Atp6v1h, Prdm2, Ncf4, Foxd2, Hecw2, Trappc2b, Slc47a1, Tmem164, Tmem97, 9030612E09Rik, Dclk2, Bmp1, Cenph, Bloc1s6, Cfap44, Dap3, Ndufb8,
Schip1, Phgr1, Gtf2b, Hspb7, Upp2, Defb1, Rnaseh2b, Anxa9, Klk1b4, Spn, Serpine2, Cdk13, Ulk2, Tmem80, Papss1, Nacad, Gk, Ocm, Fer1l5, Kcnn2, Fcgr3, Tpst1, Eprs1, B3galnt2, C1rl,
Fgf22, Nr1h5, Gm12689, Elmod1, Slain2, Plaat3, Tcf20, Ppp1r16b, Egfem1, Mrpl18, Ca12, Myl12b, Gan, Ankle1, Aen, Or52b4, Lypd8, Vangl2, Bend6, Msh6, Togaram2, Gapvd1, Zim1, Zfp318, Ndufa11,
Dffb, 1700056E22Rik, Mapk8ip1, Zfp35, Kazn, Yipf5, Atp6v0c, Slc7a15, Gtf2h1, Tmem131l, Ap4b1, Cyp2s1, Tmem163, Cdh11, Sack1b, Nhsl1, Amotl2, Aldh9a1, Metap2, Cep112, Hmgb2, Pdcd10, Ino80d, Vamp3, Lysmd3,
Ahsa2, Washc2, Mrpl16, Abcg1, Nudt14, Igsf11, Cd40, Nr2c2ap, Lpcat2, Epg5, Atic, Map3k4, Snupn, Ccdc121, Zpbp2, Tent4b, Ins2, Krt23, Maco1, Rreb1, Sack1c, Clic4, Csnk1d, Arnt2, Gm42957,
Chsy1, Tln2, Pgc, Metrnl, Tars3, Tnfrsf21, Or9s14, Gm10778, Spo11, Ucp2, Myl2, Pacrgl, Golgb1, Slc26a1, Nat10, Arhgef5, Cpap, Khdrbs2, Lag3, Tmf1, Man2b2, Ankrd48, Frg2f1, Hpn, Smim29,
Lsm14b, Slc6a8, Ciart, Krtap26-1, Rngtt, Loxl3, Vkorc1, Mettl14, Hivep1, Hs3st6, Afg3l2, Cideb, Ccdc124, Sult1a1, Vax1, Pias1, Lias, Selp, Ca8, Tmem128, Dpy19l4, Syn1, Zfp607b, Zfp472, Lrrc57,
Pclo, Icosl, Rhog, Parp14, Mphosph8, Rps9, Herc3, Dock10, Frmd6, Pdzd9, Cct5, Pmf1, Ppp2r1b, Tgfb1, Arhgef38, Insc, Ptf1a, Rrn3, Oxsr1, Mcrs1, Sema4b, Ptrhd1, Ubap2l, Slmap, Arhgap23,
Hlx, Isg20, Sgk2, Clhc1, Cyp4f13, Snta1, Magee2, Sugct, Flt1, Ccdc88a, Otop2, Wdr89, Hmcn1, Depdc5, Chst2, Gaa, Rrp36, Cacna1h, Gcnt7, Zkscan6, Fryl, B4galt5, Cd70, Wfdc5, Cfap46,
Ncam1, Abcb8, Vps72, Dnajb11, Pcif1, Ankmy2, Myc, Or10ak12, Zp1, Prodh, Nudt9, Dgkb, Evx1, Psmb4, Arf1, Rmi1, Eml3, Phf5a, Cimip2a, Bud13, Ncoa4, Stx2, Pop4, Garin3, Ccdc3,
Gm42421, Sh3yl1, Rps6ka3, Lingo2, D2hgdh, Aspm, Chd9, Esyt3, BB014433, Gm12258, Nt5dc3, Fbxw9, Arhgap26, Nceh1, Tacc2, Zfp827, En2, Asb2, Gmip, Macir, Rpf2, Traf7, Gigyf2, Zmat3, Appl1,
Tlnrd1, Lrrc18, Fosb, Slc25a14, Trpv6, Armc10, Park7, Ccnl1, Cul1, Supt16, Ascl5, Hes6, Got2, Zmym6, Lcn6, Gm27029, Pml, Mia, Pakap, Krtap1-5, Crygn, Gjd2, Slc39a1, Kif5c, Maea
